# increased cell growth rate

Organism: Drosophila melanogaster
Source: FlyBase phenotype annotations (phenotypic class, or the anatomical structure affected)
Aspect: phenotypic class

Phenotype that is an increase in any kind of rate (e.g. speed, frequency) of cell growth (GO:0016049) in a whole animal or in some specific organ tissue or clone of cells compared to wild-type.

Genes whose perturbation gives this phenotype (5):
- Myc (Myc): Myc<αTub84B.PBb> (somatic clone) PMID:24561262
- Rab5 (Rab5): Rab5<2> (somatic clone) PMID:20540751
- Pten (Phosphatase and tensin homolog): Pten<MGH6> (second instar larval stage, conditional) PMID:25961792; Pten<117> PMID:23853709; Pten<117> (nutrition conditional) PMID:23853709
- Rtca (RNA 3'-terminal phosphate cyclase): Rtca<Δ> (maternal effect, second instar larval stage, conditional) PMID:25961792; Rtca<NP5057> (second instar larval stage, conditional) PMID:25961792
- wts (warts): wts<1483> PMID:21750678; wts<338> PMID:21750678; wts<1489> PMID:21750678; 1 more

Identifier: FBcv:0000717
Parent terms: is a abnormal cell growth
